Organism: Homo sapiens
Source: DisGeNET, curated associations
Class: Neoplastic Process

Associated genes (21):
- BCL2 (BCL2 apoptosis regulator): score 0.33; CTD; 2 papers
- BCL6 (BCL6 transcription repressor): score 0.31; CTD; 1 papers
- BHMT (betaine--homocysteine S-methyltransferase): score 0.30; CTD; 1 papers
- CASP10 (caspase 10): score 0.30; CTD; 0 papers
- CBS (cystathionine beta-synthase): score 0.30; CTD; 1 papers
- CSF2 (colony stimulating factor 2): score 0.30; CTD; 3 papers
- CSF3 (colony stimulating factor 3): score 0.30; CTD; 1 papers
- CYP2E1 (cytochrome P450 family 2 subfamily E member 1): score 0.30; CTD; 1 papers
- EPHX1 (epoxide hydrolase 1): score 0.30; CTD; 1 papers
- FPGS (folylpolyglutamate synthase): score 0.30; CTD; 1 papers
- HLA-DRB1 (major histocompatibility complex, class II, DR beta 1): score 0.30; CTD; 1 papers
- IFNA2 (interferon alpha 2): score 0.30; CTD; 1 papers
- MTHFR (methylenetetrahydrofolate reductase): score 0.30; CTD; 1 papers
- PRF1 (perforin 1): score 0.30; CTD; 0 papers
- SHMT1 (serine hydroxymethyltransferase 1): score 0.30; CTD; 1 papers
- TFRC (transferrin receptor): score 0.30; CTD; 1 papers
- TYMS (thymidylate synthetase): score 0.30; CTD; 1 papers
- RAD54L (RAD54 like): score 0.30; CTD; 0 papers
- BCL10 (BCL10 immune signaling adaptor): score 0.30; CTD; 0 papers
- CHEK2 (checkpoint kinase 2): score 0.30; CTD; 1 papers
- RAD54B (RAD54 homolog B): score 0.30; CTD; 0 papers

Disease: Lymphoma, Diffuse
UMLS: C3714542
